# AGOMELATINE

Organism: Homo sapiens
Source: DGIdb

Targets (5):
- HTR2C (5-hydroxytryptamine receptor 2C): inhibitor; ChEMBL, GuideToPharmacology, TdgClinicalTrial
- MTNR1B (melatonin receptor 1B): agonist; ChEMBL, GuideToPharmacology, TdgClinicalTrial
- HTR2B (5-hydroxytryptamine receptor 2B): inhibitor; GuideToPharmacology, TdgClinicalTrial
- MTNR1A (melatonin receptor 1A): agonist; ChEMBL, GuideToPharmacology, TdgClinicalTrial
- HTR2A (5-hydroxytryptamine receptor 2A): inhibitor; GuideToPharmacology
